pteridine-containing compound metabolic process
Candida tropicalis MYA-3404, Gene Ontology annotations

The chemical reactions and pathways involving any compound containing pteridine (pyrazino(2,3-dipyrimidine)), e.g. pteroic acid, xanthopterin and folic acid.

Identifier: GO:0042558
Synonyms: pteridine and derivative metabolic process; pteridine and derivative metabolism; pteridine-containing compound metabolism
Parent terms: is a metabolic process
Child terms with annotated genes: folic acid-containing compound metabolic process (7); pteridine-containing compound biosynthetic process (8); tetrahydrobiopterin metabolic process (1)
Aspect: biological process
Evidence codes: IEA electronic annotation

Genes annotated directly (1):
- FOL1 (trifunctional dihydropteroate synthetase/dihydrohydroxymethylpterin pyrophosphokinase/dihydroneopterin aldolase): acts upstream of or within, IEA

Further genes annotated to more specific terms (7):
CTRG_04865, CTRG_06075, CTRG_04609, PHHB, CTRG_01591, CTRG_03927, MIS11
